GO term: B cell receptor signaling pathway
Species: Sus scrofa
Database: Gene Ontology annotations
Description: The series of molecular signals initiated by the cross-linking of an antigen receptor on a B cell.
Identifier: GO:0050853
Synonyms: B cell receptor signalling pathway; B lymphocyte receptor signaling pathway; B lymphocyte receptor signalling pathway; B-cell receptor signaling pathway; B-cell receptor signalling pathway; B-lymphocyte receptor signaling pathway
Parent terms: is a antigen receptor-mediated signaling pathway
Child terms with annotated genes: B cell receptor apoptotic signaling pathway (2)
Aspect: biological process
Evidence codes: IBA biological aspect of ancestor; IEA electronic annotation; ISS sequence or structural similarity

Genes annotated directly (3):
- LIME1 (Lck interacting transmembrane adaptor 1): involved in, IEA; IBA
- MEF2C (myocyte enhancer factor 2C): involved in, ISS
- SYK (spleen associated tyrosine kinase): involved in, IBA; IEA; ISS

Genes annotated directly: involved in, IEA (13):
- KLHL6 (kelch like family member 6)
- MNDA (myeloid cell nuclear differentiation antigen)
- NFKB1 (nuclear factor kappa B subunit 1)
- BLK (BLK proto-oncogene, Src family tyrosine kinase)
- LAT2 (linker for activation of T cells family member 2)
- KDSR (3-ketodihydrosphingosine reductase)
- NFATC2 (nuclear factor of activated T cells 2)
- NFKBIZ (NFKB inhibitor zeta)
- MS4A1 (membrane spanning 4-domains A1)
- PTPRC (protein tyrosine phosphatase receptor type C)
- PLCG2 (phospholipase C gamma 2)
- RFTN1 (raftlin, lipid raft linker 1)
- NFKBIA (NFKB inhibitor alpha)

Genes annotated directly: involved in, IBA (8):
CD79A, CD79B, BMX, ITK, LCK, CD19, TMIGD2, NFAM1

Genes annotated directly: involved in, IBA; IEA (5):
- SH2B2 (SH2B adaptor protein 2)
- CTLA4 (cytotoxic T-lymphocyte associated protein 4)
- BLNK (B cell linker)
- TEC (tec protein tyrosine kinase)
- BTK (Bruton tyrosine kinase)

Further genes annotated to more specific terms (1):
BAX
